Organism: Sus scrofa
Source: Gene Ontology annotations
Aspect: molecular function
Evidence codes: IBA biological aspect of ancestor; IEA electronic annotation

Genes annotated directly (7):
- DESI1 (desumoylating isopeptidase 1): enables, IEA
- HINT1 (histidine triad nucleotide binding protein 1): enables, IEA
- SENP1 (SUMO specific peptidase 1): enables, IBA; IEA
- SENP2 (SUMO specific peptidase 2): enables, IBA
- SENP3 (SUMO specific peptidase 3): enables, IBA; IEA
- SENP5 (SUMO specific peptidase 5): enables, IBA
- USPL1 (ubiquitin specific peptidase like 1): enables, IEA

GO term: deSUMOylase activity
An thiol-dependent isopeptidase activity that cleaves SUMO from a target protein to which it is conjugated.
Identifier: GO:0016929
Synonyms: SUMO-specific isopeptidase activity; SUMO-specific protease activity
Parent terms: is a cysteine-type peptidase activity; is a ubiquitin-like protein peptidase activity
